# GTF2E2 (general transcription factor IIE subunit 2)

Organism: Homo sapiens
Source: TransmiR v3, ChIP-seq

Level 1: binding at a predicted promoter (13):
- hsa-mir-10394
- hsa-mir-12136
- hsa-mir-200a
- hsa-mir-200b
- hsa-mir-3143
- hsa-mir-429
- hsa-mir-4508
- hsa-mir-4754
- hsa-mir-5087
- hsa-mir-548aw
- hsa-mir-5584
- hsa-mir-6077
- hsa-mir-6846

Level 2: binding at a promoter supported by high-throughput data (39):
hsa-let-7a-1, hsa-let-7d, hsa-let-7f-1, hsa-mir-1248, hsa-mir-1306, hsa-mir-185, hsa-mir-21, hsa-mir-30c-1, hsa-mir-30e, hsa-mir-3115, hsa-mir-3121, hsa-mir-3138, hsa-mir-3157, hsa-mir-3189, hsa-mir-3618, hsa-mir-4444-1, hsa-mir-4485, hsa-mir-4517, hsa-mir-4646, hsa-mir-4666a, hsa-mir-4676, hsa-mir-4761, hsa-mir-499a, hsa-mir-5009, hsa-mir-5094,
hsa-mir-612, hsa-mir-636, hsa-mir-6514, hsa-mir-6797, hsa-mir-6802, hsa-mir-6803, hsa-mir-6804, hsa-mir-6816, hsa-mir-6877, hsa-mir-6878, hsa-mir-6892, hsa-mir-7111, hsa-mir-761, hsa-mir-7705
